# PDGFRB (platelet derived growth factor receptor beta)

Organism: Homo sapiens
Source: KEA3, STRING library
Content: functional partners from STRING

Associated proteins (2079):
A1BG-AS1, A2M, ABCB1, ABCC1, ABCC6, ABCD4, ABCG2, ABI1, ABL1, ABL2, ABLIM2, ABR, ACAN, ACE, ACKR3, ACP1, ACSL5, ACSL6, ACTA1, ACTA2, ACTB, ACTC1, ACTG1, ACTG2, ACTR1A,
ACTR1B, ACTR2, ACTR3, ACVR1, ACVR1B, ACVR2B, ACVRL1, ADAM10, ADAM12, ADAM17, ADAM33, ADAMTS1, ADAMTS12, ADAMTS2, ADAMTS4, ADAMTS5, ADAMTSL1, ADD3, ADGRA2, ADGRG1, ADIPOQ, ADRA2A, ADRB2, AEBP1, AFDN,
AFF1, AFP, AGER, AGRN, AGT, AGTR1, AIF1, AK2, AKAP12, AKAP17A, AKR1B1, AKT1, AKT1S1, AKT2, AKT3, ALB, ALCAM, ALDH1A1, ALG3, ALK, ALOX5, ALPL, ALX3, AMH, AMOT,
AMY2A, AMY2B, ANG, ANGPT1, ANGPT2, ANGPT4, ANGPTL2, ANGPTL4, ANK2, ANO1, ANOS1, ANPEP, ANTXR1, ANXA1, ANXA2, ANXA5, ANXA6, ANXA7, AP2A1, AP3B1, APAF1, APBB1, APLNR, APOC3, APOE,
APP, APPL1, AQP1, AQP4, AR, ARAF, AREG, ARF1, ARFGAP1, ARFGAP3, ARHGAP11A, ARHGAP11B, ARHGAP35, ARHGAP5, ARHGEF1, ARHGEF17, ARHGEF7, ARID1A, ARPC1A, ARPC1B, ARPC2, ARPC3, ARPC4, ARPC5, ARRB1,
ARSA, ARSL, ARTN, ASCL1, ASGR1, ASPN, ASXL1, ATF3, ATG5, ATM, ATP12A, ATP4A, ATP6V0C, ATP7A, ATR, ATRX, AURKA, AURKB, AXIN1, AXIN2, AXL, AZU1, B2M, B3GAT1, BACE1,
BAD, BAG1, BAMBI, BANK1, BCAR1, BCL2L1, BCL2L11, BCL2L2, BCR, BDNF, BECN1, BGLAP, BGN, BIRC2, BIRC3, BIRC5, BLK, BLNK, BMI1, BMP1, BMP15, BMP2, BMP4, BMP6, BMP7,
BMPR1A, BMPR1B, BMPR2, BMX, BNIP3, BOC, BRAF, BRCA1, BRCA2, BRD4, BSG, BTC, BTK, BUB1, BUB1B, C1QBP, C1R, C1S, C4BPA, CA1, CA9, CACNA1C, CACNG2, CADM3, CADM4,
CALCA, CALD1, CALR, CALU, CAPZB, CARD9, CASP1, CASP3, CASP8, CASP9, CAT, CAV1, CAV2, CAV3, CAVIN1, CBFA2T3, CBL, CBLB, CBLC, CBLIF, CBLN2, CCDC6, CCDC80, CCDC88C, CCL11,
CCL2, CCL21, CCL5, CCL7, CCN1, CCN2, CCN4, CCNA1, CCNA2, CCNB1, CCNB2, CCND1, CCND2, CCND3, CCNE1, CCNE2, CCR1, CCR2, CCR3, CCR5, CCS, CD101, CD109, CD151, CD163,
CD164, CD19, CD2, CD200, CD209, CD22, CD24, CD248, CD274, CD276, CD28, CD33, CD34, CD38, CD4, CD40, CD40LG, CD44, CD47, CD5, CD52, CD63, CD68, CD69, CD74,
CD80, CD81, CD82, CD86, CD8A, CD9, CD93, CDC14A, CDC20, CDC25A, CDC25C, CDC42, CDCP1, CDH1, CDH11, CDH13, CDH17, CDH2, CDH20, CDH5, CDK1, CDK2, CDK4, CDK5R1, CDK5RAP2,
CDK6, CDK7, CDK9, CDKN1A, CDKN1B, CDKN1C, CDKN2A, CDKN2B, CDKN2C, CDKN3, CDX1, CDX2, CEACAM1, CEACAM5, CEBPA, CEBPB, CEL, CELA1, CELA3B, CENPB, CENPC, CEP85L, CFB, CFH, CFL1,
CFLAR, CFP, CHAT, CHD6, CHEK1, CHEK2, CHGA, CHI3L1, CHIC2, CHL1, CHST14, CHUK, CIB1, CIC, CISH, CLASRP, CLDN1, CLDN5, CLEC11A, CLEC14A, CLEC1B, CLEC3B, CLK1, CLK4, CLTC,
CLU, CMA1, CNN1, CNN2, CNN3, CNP, CNTF, CNTFR, COBL, COIL, COL11A1, COL12A1, COL13A1, COL14A1, COL15A1, COL16A1, COL17A1, COL18A1, COL1A1, COL1A2, COL22A1, COL2A1, COL3A1, COL4A1, COL4A2,
COL4A3, COL4A4, COL4A5, COL4A6, COL5A1, COL5A2, COL5A3, COL6A1, COL6A2, COL6A3, COL7A1, COL8A2, COPA, COPB1, COPG2, COPZ2, CORT, COX7A1, COX8A, CPXM2, CR2, CRADD, CREB1, CREBBP, CRH,
CRIPTO, CRK, CRKL, CRLF2, CRP, CRTAP, CRYAB, CSF1, CSF1R, CSF2, CSF3, CSF3R, CSH1, CSH2, CSK, CSNK2A2, CSNK2B, CSPG4, CTBP1, CTF1, CTHRC1, CTLA4, CTNNA1, CTNNAL1, CTNNB1,
CTNND1, CTNND2, CTSB, CTSD, CTSG, CTSK, CTSL, CTTN, CUX1, CX3CL1, CX3CR1, CXCL1, CXCL10, CXCL12, CXCL13, CXCL14, CXCL5, CXCL8, CXCL9, CXCR1, CXCR2, CXCR4, CYB5R3, CYBB, CYCS,
CYGB, CYP11A1, CYP11B1, CYP11B2, CYP17A1, CYP19A1, CYP1A2, CYP21A2, CYP3A4, CYP3A5, CYP4X1, CYP4Z1, DAAM2, DAB2, DAB2IP, DACT1, DAXX, DCBLD2, DCHS1, DCN, DCTD, DCX, DCXR, DDAH2, DDIT3,
DDR1, DDR2, DDX10, DDX41, DDX53, DECR1, DEPTOR, DERL1, DES, DHFR, DHH, DHX33, DICER1, DIRAS3, DKK1, DKK3, DLG1, DLG4, DLK1, DLL1, DLL3, DLL4, DLX2, DMBT1, DMRT3,
DNAJC6, DNASE1, DNM2, DNMT1, DNMT3A, DNTT, DOCK1, DOCK2, DOCK3, DOCK4, DOCK5, DOK1, DOK2, DOK3, DOK4, DOK5, DOK6, DOLPP1, DPM1, DPP4, DPT, DRD1, DRD2, DRD3, DRD4,
DRD5, DST, DUSP1, DUSP2, DUSP4, DUSP5, DUSP6, DUSP7, DVL1, DYRK1A, DYRK1B, E2F1, E2F2, E2F3, EBF1, ECM1, ECM2, ECT2L, EDA, EDN1, EDNRA, EDNRB, EEA1, EFEMP1, EFEMP2,
EFNA1, EFNA2, EFNA3, EFNA4, EFNA5, EFNB1, EFNB2, EFNB3, EFS, EGF, EGFL7, EGFLAM, EGFR, EGR1, EGR2, EGR3, EIF2AK2, EIF2AK3, EIF4E, EIF4EBP1, EIF5B, ELANE, ELAVL1, ELMO1, ELN,
EMCN, EMILIN1, EML4, EMP1, EMP3, EMX1, EMX2, ENG, ENO2, ENPEP, ENPP2, ENTHD1, EP300, EPAS1, EPCAM, EPHA1, EPHA10, EPHA2, EPHA3, EPHA4, EPHA5, EPHA6, EPHA7, EPHA8, EPHB1,
EPHB2, EPHB3, EPHB4, EPHB6, EPN1, EPN2, EPN3, EPO, EPOR, EPS15, EPS8, ERAS, ERBB2, ERBB3, ERBB4, ERC1, ERCC1, EREG, ERRFI1, ESM1, ESR1, ESR2, ESRRA, ETS1, ETS2,
ETV1, ETV4, ETV6, EVPL, EWSR1, EXOSC10, EYA1, EYS, EZH2, EZR, F10, F2, F2R, F3, FABP4, FABP7, FADD, FAF1, FAP, FAS, FASLG, FAT4, FAU, FBL, FBLN1,
FBLN2, FBLN5, FBN1, FBXL7, FBXW7, FCER2, FCGR1A, FCGR1BP, FCGR2A, FCGR2B, FCRLA, FEM1A, FEM1C, FER, FES, FEZF2, FGF1, FGF10, FGF11, FGF12, FGF13, FGF14, FGF16, FGF17, FGF18,
FGF19, FGF2, FGF20, FGF21, FGF22, FGF23, FGF3, FGF4, FGF5, FGF6, FGF7, FGF8, FGF9, FGFR1, FGFR2, FGFR3, FGFR4, FGR, FIBIN, FIP1L1, FKBP10, FKBP1A, FLII, FLNA, FLNC,
FLRT3, FLT1, FLT3, FLT3LG, FLT4, FMN1, FMNL3, FMOD, FN1, FNDC1, FNDC3A, FOLH1, FOLR1, FOS, FOSL1, FOXA1, FOXA2, FOXC1, FOXC2, FOXD1, FOXD3, FOXF1, FOXF2, FOXJ1, FOXJ3,
FOXK1, FOXK2, FOXL2, FOXM1, FOXN1, FOXO1, FOXO3, FOXO4, FOXP1, FOXP3, FOXS1, FRK, FRS2, FRS3, FRZB, FSHB, FSHR, FST, FSTL1, FURIN, FUT4, FYN, FZD1, FZD4, FZD7,
FZD9, GAB1, GAB2, GABARAP, GABARAPL1, GABARAPL2, GABRA1, GADD45A, GALC, GAPDH, GAS1, GAS6, GAST, GATA2, GATA3, GATA4, GATA6, GCG, GCK, GDAP1, GDF15, GDF5, GDF6, GDNF, GFAP,
GFRA1, GFRA3, GGA1, GGT1, GGT2P, GGTLC3, GH1, GIGYF1, GIPC1, GIT2, GJA1, GJA5, GJC1, GLI1, GLI2, GLI3, GLIS1, GLMN, GMDS, GNA11, GNA12, GNA13, GNA15, GNAQ, GNAS,
GNG12, GOLGA5, GOLPH3, GP1BA, GP9, GPC1, GPC3, GPR37, GPT, GPX1, GPX3, GRAP, GRAP2, GRAPL, GRB10, GRB14, GRB2, GRB7, GREM1, GRIN2A, GRIN2B, GRIN3A, GRIN3B, GRIP1, GRK2,
GRK6, GRN, GSK3B, GSN, GTF2I, GTF2IRD1, GULP1, GYPA, GYPC, GZMB, GZMM, H2AX, H2BC1, H2BC21, H3-3A, H3-3B, H3-7, HAND2, HAP1, HAPLN1, HAPLN2, HAS2, HAX1, HBEGF, HCK,
HCN4, HDAC1, HDAC2, HDAC6, HDAC7, HDGF, HEATR3, HECW1, HELLS, HES5, HEY1, HEY2, HEYL, HFE, HGF, HGFAC, HGS, HGSNAT, HHEX, HHIP, HIC1, HIF1A, HIF1AN, HIP1, HIP1R,
HMCN1, HMCN2, HMGA2, HMMR, HMOX1, HMOX2, HNF4A, HNRNPA3, HNRNPL, HOXA7, HOXA9, HOXB4, HOXC13, HOXD11, HOXD13, HPGDS, HPRT1, HRAS, HSD11B2, HSD17B10, HSD17B6, HSF1, HSP90AA1, HSP90AB1, HSP90B1,
HSPA1A, HSPA4, HSPA5, HSPB1, HSPB2, HSPB3, HSPB6, HSPB7, HSPG2, HTR1A, HTR5A, HTRA1, HTRA3, HTT, ICAM1, ICAM2, ID1, ID4, IDH1, IDH2, IDO1, IFNA1, IFNA10, IFNA13, IFNA14,
IFNA16, IFNA17, IFNA2, IFNA21, IFNA4, IFNA5, IFNA6, IFNA7, IFNA8, IFNB1, IFNE, IFNG, IFNGR1, IFNK, IFNL1, IFNL2, IFNL3, IFNW1, IFT122, IFT54, IFT57, IFT88, IGDCC3, IGF1, IGF1R,
IGF2, IGF2R, IGFBP1, IGFBP2, IGFBP3, IGFBP4, IGFBP5, IGFBP6, IGFBP7, IGFBPL1, IGHV4-38-2, IGLL5, IGSF3, IGSF8, IHH, IKBKB, IKZF1, IL10, IL11, IL12A, IL12B, IL13, IL15, IL17A, IL17D,
IL17F, IL18, IL19, IL1A, IL1B, IL1R1, IL1RN, IL2, IL20, IL21, IL22, IL23A, IL23R, IL24, IL3, IL33, IL34, IL3RA, IL4, IL5, IL6, IL6R, IL6ST, IL7, IL9,
INHA, INHBA, INPP5B, INPPL1, INS, INSR, INSRR, IQGAP1, IRAG1, IRAK1, IRAK4, IRF6, IRF8, IRS1, IRS2, ISG15, ISL1, ISLR, ITGA1, ITGA2, ITGA2B, ITGA3, ITGA4, ITGA5, ITGA6,
ITGA8, ITGAE, ITGAM, ITGAV, ITGAX, ITGB1, ITGB2, ITGB3, ITGB5, ITGBL1, ITK, ITPKA, ITPKB, ITPKC, JAG1, JAG2, JAK1, JAK2, JAK3, JUN, KANK1, KAT5, KAT6A, KBTBD11, KCNH2,
KCNJ8, KDM5A, KDM6A, KDR, KIAA1549, KIF3A, KIF3B, KIF5B, KIFAP3, KIRREL1, KIT, KITLG, KL, KLB, KLF4, KLF5, KLK3, KLK8, KLRK1, KMT2A, KRAS, KRT14, KRT18, KRT19, KRT5,
KRT7, KRT8, KSR1, KSR2, L1CAM, LAMA2, LAMA4, LAMB1, LAMB2, LAPTM4B, LARS1, LAYN, LCK, LCN2, LCP2, LCT, LCTL, LDB2, LDLR, LEF1, LEFTY1, LEP, LEPR, LGALS1, LGALS3,
LGR5, LGR6, LHB, LHFPL6, LHX1, LHX3, LHX5, LIF, LIFR, LIG4, LIMS2, LIN28A, LINGO1, LMAN1, LMBR1, LMBR1L, LMNA, LMOD1, LNX1, LOX, LOXL1, LOXL2, LPAR1, LPL, LRAT,
LRFN5, LRIG1, LRIG2, LRIG3, LRIT1, LRIT3, LRP1, LRP5, LRP6, LRRC15, LRRC17, LRRC32, LRRK1, LRRK2, LTBP2, LTBR, LTK, LUM, LYN, LYVE1, M6PR, MAG, MAGI2, MAGI3, MAML1,
MANF, MAOA, MAP1LC3A, MAP1LC3B, MAP1LC3B2, MAP1LC3C, MAP2K1, MAP2K2, MAP2K7, MAP3K8, MAP3K9, MAPK1, MAPK10, MAPK11, MAPK12, MAPK13, MAPK14, MAPK3, MAPK7, MAPK8, MAPK9, MAPKAP1, MARCKS, MARK1, MARK2,
MAST2, MB, MBP, MCAM, MCL1, MCOLN1, MDK, MDM2, MDM4, MDS2, MECOM, MEDAG, MEF2C, MEIS1, MELK, MEN1, MEOX1, MEOX2, MERTK, MEST, MET, MFAP1, MFAP4, MFGE8, MGMT,
MIPOL1, MITF, MIXL1, MKI67, MKLN1, MKX, MLF1, MLH1, MLLT1, MLLT11, MLLT3, MLST8, MMD, MME, MMP1, MMP10, MMP11, MMP12, MMP13, MMP14, MMP15, MMP16, MMP17, MMP2, MMP20,
MMP27, MMP3, MMP7, MMP8, MMP9, MN1, MNX1, MOG, MPDZ, MPL, MPO, MPZ, MRAP, MRAS, MRC1, MRC2, MRGPRF, MRPS14, MSH2, MSH6, MSLN, MSN, MST1, MST1R, MSX1,
MTOR, MUC1, MUSK, MXRA5, MXRA8, MYB, MYC, MYCN, MYD88, MYF5, MYH11, MYL2, MYL9, MYLK, MYLK3, MYO18A, MYOCD, MYOD1, MYOG, MYOM2, NAIP, NANOG, NAT9, NCAM1, NCAN,
NCF1, NCK1, NCK2, NCOA2, NCOA4, NCOR1, NDST1, NECTIN1, NECTIN2, NEDD4, NEDD4L, NEDD8, NEDD8-MDP1, NEDD9, NEFH, NEFL, NEFM, NES, NEU3, NEURL1, NEURL1B, NEUROD1, NF1, NF2, NFATC4,
NFKB1, NFKBIA, NFKBIB, NGF, NGFR, NHERF1, NHERF2, NHLH1, NID1, NID2, NIN, NKX2-1, NKX2-2, NKX2-5, NLN, NLRP3, NME1, NNMT, NOG, NOLC1, NOP53, NOP56, NOS1, NOS3, NOTCH1,
NOTCH2, NOTCH3, NOTCH4, NOX1, NOX4, NPHS1, NPM1, NQO2, NR0B2, NR2F1, NR2F2, NR3C1, NRAS, NRG1, NRG2, NRG3, NRP1, NRP2, NSD1, NSD3, NT5E, NTF3, NTF4, NTM, NTN1,
NTN3, NTN5, NTNG1, NTNG2, NTRK1, NTRK2, NTRK3, NUAK1, NUP214, NUP98, OASL, OCLN, OFD1, OGN, OLFML2B, OLFML3, OLIG1, OLIG2, OLR1, OMG, OSM, OSMR, OTP, OTX1, OTX2,
OXCT1, P2RY8, P4HB, PAFAH1B1, PAG1, PAIP2, PAK1, PAMR1, PARK7, PARP1, PAX1, PAX2, PAX3, PAX5, PAX6, PAX7, PAX8, PBRM1, PBX1, PCDH18, PCOLCE, PCSK9, PDAP1, PDCD1, PDCD1LG2,
PDCD4, PDCD6IP, PDE4D, PDE4DIP, PDE5A, PDGFA, PDGFB, PDGFC, PDGFD, PDGFRA, PDGFRL, PDK2, PDPN, PDZRN3, PEAR1, PECAM1, PEG3, PF4, PGF, PGK1, PGR, PHF23, PHLDB2, PHOX2B, PI3,
PIK3AP1, PIK3C2A, PIK3C2B, PIK3C3, PIK3CA, PIK3CB, PIK3CD, PIK3CG, PIK3R1, PIK3R2, PIK3R3, PIK3R5, PIK3R6, PINK1, PITX1, PITX2, PITX3, PKD1, PKDCC, PKDREJ, PKM, PLA2G1B, PLAT, PLAU, PLAUR,
PLCB1, PLCB2, PLCB3, PLCB4, PLCD1, PLCD3, PLCD4, PLCE1, PLCG1, PLCG2, PLCH1, PLCH2, PLCL1, PLCL2, PLCZ1, PLD1, PLD2, PLEK, PLEKHH2, PLEKHO2, PLG, PLIN1, PLK1, PLOD1, PLP1,
PLVAP, PLXNA1, PLXNA2, PLXNA3, PLXNA4, PLXNB1, PLXNB2, PLXNB3, PLXNC1, PLXND1, PMAIP1, PML, PMP22, PODN, PODXL, POMC, PON1, PON2, POSTN, POTEF, POU5F1, PPARG, PPARGC1A, PPCS, PPIG,
PPP1R12A, PPP2R2A, PPP2R2B, PPP2R2D, PPP3CA, PRDM10, PRDX1, PRDX2, PRELP, PRG2, PRKCA, PRKCD, PRKG1, PRKG2, PRKN, PRL, PROCA1, PROCR, PROM1, PROX1, PRRT2, PRRX1, PRTN3, PSIP1, PSPN,
PTCH1, PTCH2, PTEN, PTER, PTGDS, PTGER3, PTGFRN, PTGIS, PTGS2, PTH, PTH1R, PTK2, PTK2B, PTK7, PTN, PTOV1, PTPA, PTPN1, PTPN11, PTPN12, PTPN13, PTPN2, PTPN22, PTPN23, PTPN6,
PTPRB, PTPRC, PTPRD, PTPRE, PTPRF, PTPRG, PTPRJ, PTPRK, PTPRM, PTPRO, PTPRQ, PTPRR, PTPRS, PTPRT, PTPRU, PTPRZ1, PTS, PTTG1, PTX3, PVALB, PVR, PXN, PYCARD, RAB11A, RAB14,
RAB39A, RAB39B, RAB4A, RAB5A, RAB8A, RABEP1, RABGEF1, RAC1, RAC2, RAD23A, RAD23B, RAD51, RAF1, RAG1, RALGDS, RAP1A, RAP1GDS1, RAP2B, RAPGEF1, RAPGEF5, RARA, RARS1, RASA1, RASL12, RASSF1,
RB1, RBFOX3, RBPJ, RCAN1, RCN3, RCSD1, RDX, RECK, RELA, REM1, REN, RET, RGCC, RGS5, RHEB, RHOA, RHOB, RHOBTB1, RHOBTB2, RHOC, RHOD, RHOG, RHOH, RHOJ, RHOQ,
RHOU, RICTOR, RNASE3, RNASEH2A, RND1, RND3, RNF19A, RNF213, ROBO1, ROBO2, ROBO3, ROBO4, ROCK1, ROCK2, ROR1, ROR2, RORC, ROS1, RPL7, RPS14, RPS27A, RPS6, RPS6KA1, RPS6KA2, RPS6KA3,
RPS6KA5, RPS6KB1, RPTOR, RRAS, RRAS2, RRM1, RTN4R, RUNX1T1, RUNX2, RXRA, RYK, S100A4, S1PR1, S1PR2, S1PR3, SAG, SCARA3, SCARF2, SCO1, SCRIB, SDC1, SDC2, SDC4, SDHB, SDHC,
SDHD, SEC13, SELE, SELL, SELP, SEMA3A, SEMA3B, SEMA3C, SEMA3D, SEMA3E, SEMA3F, SEMA3G, SEMA4A, SEMA4B, SEMA4C, SEMA4D, SEMA4F, SEMA4G, SEMA5A, SEMA5B, SEMA6A, SEMA6B, SEMA6C, SEMA6D, SEMA7A,
SERPINA1, SERPINB7, SERPINE1, SERPINE2, SERPINF1, SERPING1, SERPINH1, SETBP1, SFRP1, SFRP2, SFRP4, SFTPC, SGCD, SGCG, SGK1, SH2B1, SH2B2, SH2B3, SH3KBP1, SH3PXD2A, SH3PXD2B, SH3RF3, SHB, SHC1, SHC2,
SHC3, SHC4, SHH, SIGLEC1, SIRPA, SIRT1, SIT1, SIX2, SKP2, SLA, SLA2, SLC15A3, SLC16A3, SLC1A2, SLC1A3, SLC20A2, SLC25A16, SLC26A2, SLC2A1, SLC2A4, SLC34A1, SLC5A3, SLC6A4, SLC9A3, SLIT2,
SLIT3, SLPI, SMAD1, SMAD2, SMAD3, SMAD4, SMAD5, SMAD6, SMAD7, SMARCA4, SMARCB1, SMC1A, SMN1, SMO, SMOC2, SMTN, SMUG1, SMURF1, SMURF2, SNAI1, SNAI2, SNCA, SNRNP70, SNX1, SNX15,
SNX2, SNX4, SNX6, SOCS1, SOCS2, SOCS3, SOCS5, SOCS6, SOCS7, SOD1, SOD2, SOD3, SORD, SOS1, SOS2, SOX1, SOX10, SOX11, SOX17, SOX2, SOX3, SOX4, SOX8, SOX9, SP1,
SP7, SP8, SPARC, SPARCL1, SPART, SPECC1, SPHK1, SPI1, SPICE1, SPINT1, SPINT2, SPN, SPO11, SPON2, SPP1, SPRED1, SPRY1, SPRY2, SPRY3, SPRY4, SQSTM1, SRC, SRF, SRPK2, SRPX2,
SRRM1, SSC5D, SSR4, SST, SSTR1, SSTR2, SSTR3, SSTR4, SSTR5, SSX2, ST14, STAM2, STAT1, STAT2, STAT3, STAT4, STAT5A, STAT5B, STAT6, STK11, STRN3, SUCLG1, SUCLG2, SUFU, SULF1,
SULT2B1, SUSD2, SVEP1, SYK, SYNGAP1, SYNPO, SYP, TAB2, TACC1, TACC3, TAGLN, TAL1, TBC1D22A, TBC1D22B, TBC1D4, TBK1, TBL1X, TBX1, TBX18, TBX2, TBX21, TBX3, TBX5, TCF21, TCF3,
TCF4, TCOF1, TEK, TEP1, TERF1, TERT, TET2, TFE3, TFG, TFPI2, TFRC, TG, TGFA, TGFB1, TGFB1I1, TGFB2, TGFB3, TGFBI, TGFBR1, TGFBR2, TGFBR3, TGM2, TGM5, THBD, THBS1,
THBS2, THEM4, THOC5, THOP1, THPO, THRA, THRB, THY1, TIAM1, TICAM1, TIE1, TIMP1, TIMP2, TIMP3, TJP1, TK1, TKTL1, TLR1, TLR10, TLR2, TLR3, TLR4, TLR5, TLR6, TLR7,
TLR8, TLR9, TMEM198, TMEM204, TMEM47, TNF, TNFAIP1, TNFRSF10A, TNFRSF10B, TNFRSF11B, TNFRSF13C, TNFRSF1A, TNFRSF1B, TNFRSF25, TNFRSF4, TNFRSF8, TNFSF10, TNFSF11, TNFSF13B, TNK2, TNNT2, TNS1, TNS2, TNS3, TNXB,
TOP1, TOP2A, TP53, TP63, TP73, TPCN1, TPM2, TPM3, TPO, TRAF6, TRAF7, TRIL, TRIM21, TRIM24, TRIM33, TRIP11, TRPC6, TRPM6, TSC1, TSC2, TSC22D3, TSHB, TSKU, TSLP, TTN,
TTR, TUBA3C, TUBA3D, TUBA4A, TWIST1, TWIST2, TXN, TYK2, TYMP, TYMS, TYR, TYRO3, UBB, UBBP4, UBC, UBD, UBE2E3, UBE2K, UBE2L3, UBE2S, UBL4A, UBL4B, UBL7, UBQLN1, UBQLN2,
UBQLN3, UBQLN4, UBQLNL, UBTF, UGT1A9, UHMK1, UNC5B, USF1, USF2, USH2A, USHBP1, USP7, VASN, VAV1, VAV2, VAV3, VCAM1, VCAN, VCL, VEGFA, VEGFB, VEGFC, VEGFD, VHL, VIM,
VIT, VSTM4, VTN, VWA7, VWF, WAS, WASF1, WASL, WDFY2, WDTC1, WEE1, WFDC1, WIF1, WIPF1, WIPF2, WNT1, WNT11, WNT2, WNT2B, WNT3, WNT3A, WNT4, WNT5A, WNT5B, WNT7A,
WNT7B, WT1, WWC3, WWTR1, XBP1, XIAP, XPR1, YAP1, YES1, YWHAE, YWHAZ, ZAP70, ZBTB16, ZBTB47, ZCCHC24, ZEB1, ZEB2, ZFAND4, ZFHX3, ZFP92, ZHX2, ZIC1, ZMYM2, ZNF148, ZNF24,
ZNF3, ZNF423, ZNF469, ZNF521
